positive regulation of intrinsic apoptotic signaling pathway by p53 class mediator
Bos taurus, Gene Ontology annotations

Any process that activates or increases the frequency, rate or extent of intrinsic apoptotic signaling pathway by p53 class mediator.

Identifier: GO:1902255
Synonyms: positive regulation of intrinsic apoptotic signaling pathway by signal transduction by p53 class mediator; up regulation of intrinsic apoptotic signaling pathway by p53 class mediator; up regulation of intrinsic apoptotic signaling pathway by signal transduction by p53 class mediator; up-regulation of intrinsic apoptotic signaling pathway by p53 class mediator; up-regulation of intrinsic apoptotic signaling pathway by signal transduction by p53 class mediator; upregulation of intrinsic apoptotic signaling pathway by p53 class mediator
Parent terms: is a positive regulation of signal transduction by p53 class mediator; is a regulation of intrinsic apoptotic signaling pathway by p53 class mediator; is a positive regulation of intrinsic apoptotic signaling pathway
Regulates: positively regulates intrinsic apoptotic signaling pathway by p53 class mediator
Aspect: biological process
Evidence codes: IEA electronic annotation; ISS sequence or structural similarity

Genes annotated directly (3):
- TP53BP1 (tumor protein p53 binding protein 1): involved in, IEA
- PDCD5 (programmed cell death 5): involved in, ISS
- MYC (MYC proto-oncogene, bHLH transcription factor): involved in, IEA
